Organism: Caenorhabditis elegans
Source: Alliance of Genome Resources disease annotations
Evidence codes: IEA electronic annotation

Associated genes (2):
- C18B2.4 (GRAM domain-containing protein): implicated via orthology, IEA based on WBP2 (Hsa)
- wbp-2 (GRAM domain-containing protein): implicated via orthology, IEA based on WBP2 (Hsa)

Disease: autosomal recessive nonsyndromic deafness 107
An autosomal recessive nonsyndromic deafness that has material basis in compound heterozygous mutation in the WBP2 gene on chromosome 17q25.
Identifier: DOID:0080262
Synonyms: autosomal recessive deafness 107; DFNB107; HEARING LOSS, AUTOSOMAL RECESSIVE 107; WBP2-RELATED CONDITION
Parent terms: is a autosomal recessive nonsyndromic deafness
